# GOBP_CONNECTIVE_TISSUE_REPLACEMENT

Organism: Mus musculus
Source: MSigDB 2026.2.Mm, GO biological process

connective tissue replacement

Members (26):
Abcg2, Abi3bp, Ager, BC004004, Ccdc92, Clec10a, Cytl1, Eva1a, F2r, Fabp1, Fam114a1, Filip1l, Fkrp, Gata4, Hif1a, Il1a, Klf6, Lrrc25, Pparg, Ppp3ca, Rock1, Rock2, Timp1, Tsc2, Ugt1a1,
Umod

Exact source: GO:0097709
